N-acetylglucosamine kinase activity
Candida albicans SC5314, Gene Ontology annotations

Catalysis of the reaction: N-acetyl-D-glucosamine + ATP = N-acetyl-D-glucosamine 6-phosphate + ADP + H+.

Identifier: GO:0045127
Parent terms: is a carbohydrate kinase activity
Aspect: molecular function
Evidence codes: IDA direct assay; IMP mutant phenotype; ISS sequence or structural similarity

Genes annotated directly (1):
- HXK1 (hexokinase 1): enables, IDA PMID:39925016; IMP PMID:11705974; IDA PMID:11298769; IDA PMID:39661445; 1 more
